Gene list: FOXP4 human tf ARCHS4 coexpression
Species: Homo sapiens
Database: Enrichr library ARCHS4 TFs Coexp
Set type: genes whose expression correlates most with the named gene across public RNA-seq samples
Resource: http://amp.pharm.mssm.edu/archs4

Genes (299):
AC005077.14, ACAP3, ACIN1, ACTN4, ADAM15, AGRN, AKAP1, AKT1, AKT1S1, ANAPC2, ANKRD11, ANKRD52, AP2A1, AP3D1, ARFGAP1, ARHGAP35, ARHGAP39, ARHGDIA, ARHGEF17, ASXL1, ATN1, ATP13A1, ATP1A1, ATP6V0C, ATXN2L,
B4GALNT4, BAG6, BCAM, BCAR1, BCL9L, BOP1, BRD2, BRPF3, BTBD2, CACNA1H, CAMSAP3, CAPN15, CAPNS1, CARD10, CARM1, CASKIN2, CCDC85C, CDC42BPB, CDC42EP1, CDK16, CENPB, CEP170B, CHERP, CHPF, CIC,
CIZ1, CLPTM1, CLUH, CNOT12, CNOT3, COL18A1, COL27A1, CORO1B, CPSF1, CRACR2B, CSNK1D, CSNK1G2, CUL7, DAB2IP, DCAF15, DDX39B, DLGAP4, DNM2, DOT1L, DUS1L, DVL1, DVL3, EIF4G1, EPHB4, EPN1,
EPS8L2, ERF, ESRP2, FASN, FBRS, FBRSL1, FBXL19, FGFRL1, FOXK2, FUS, FZR1, GAA, GAK, GANAB, GBF1, GNB2, GRINA, GTF3C1, HCFC1, HDLBP, HGS, HNRNPL, HNRNPUL1, HSF1, HYOU1,
IGF2, IGSF9, ILF3, INF2, INPPL1, INTS1, ITPR3, JUP, KDELR1, KDM5C, KHSRP, KLC2, KMT2B, KMT2D, LAMA5, LASP1, LENG8, LMF2, LMNB2, LMNTD2, LRFN4, LRP5, LSR, LTBP3, LZTS2,
MAFK, MAP3K6, MAPK8IP3, MAST2, MAZ, MBD6, MED15, MED25, MGAT4B, MGRN1, MINK1, MLLT1, MLLT6, MOGS, MROH1, MTA1, MTCL2, MYH14, MYO1C, NACC1, NCOR2, NDST1, NECTIN2, NELFB, NFIC,
NHERF2, NHSL3, NOMO1, NOTCH3, NPIPA1, NPLOC4, NUMA1, OBSL1, OPLAH, OPRPN, P4HB, PAK4, PBX2, PCNX3, PCYT2, PELP1, PGAP6, PHF2, PIEZO1, PIK3R2, PKD1, PKD1P1, PKD1P5, PLCG1, PLEC,
PLXNA1, PLXNA3, PLXNB1, PLXNB2, POM121, POM121C, PPARD, PPDPF, PPP1R12C, PPP1R16A, PPP6R1, PRAG1, PRKCSH, PRR12, PRRC2A, PRRC2B, PSMD3, PTBP1, PTK7, PTMS, PTOV1, PTPN23, PTPRF, PTPRU, RAB11FIP3,
RABL6, RAI1, RAVER1, RECQL4, REPIN1, RERE, REXO1, RHBDF1, RHOT2, RHPN1, RP11-1212A22.1, RP11-5A19.5, RP11-958N24.1, RPTOR, RRBP1, RTEL1-TNFRSF6B, RUSF1, SACK1H, SAMD4B, SBF1, SCAF1, SCRIB, SDF4, SEC16A, SELENON,
SEMA4G, SEPTIN9, SETD1A, SF1, SF3A2, SH2B1, SH3GLB2, SIN3B, SIPA1L3, SIX5, SKI, SLC25A10, SLC2A4RG, SLC39A7, SLC4A2, SLC9A1, SMARCD1, SMG5, SMPD4, SNRNP70, SORBS3, SPATA20, SPINDOC, SRCAP, SREBF1,
SREBF2, SRF, SRRM2, STRN4, SUPT5H, SUPT6H, SYMPK, SYVN1, SZRD1, TAF1C, TAOK2, TBC1D16, TBC1D9B, TEAD3, TESK1, TMEM132A, TMEM184B, TMEM214, TMEM259, TMEM63B, TMEM94, TNPO2, TOR4A, TRAF7, TRIM28,
TSC2, TTYH3, U2AF2, UBA1, UBALD1, ULK1, UPF1, VARS1, VWA1, WDR90, WIZ, WNK2, ZBTB12, ZC3H7B, ZDHHC8, ZFAND3, ZMIZ2, ZNF316, ZNF512B, ZNF598, ZNF768, ZNF777, ZNF865, ZSWIM8
